# juvenile myoclonic epilepsy

Organism: Homo sapiens
Source: Rat Genome Database disease ontology annotations
Evidence codes: EXP inferred from experiment; IAGP association of genotype and phenotype; ISS sequence or structural similarity

A adolescence-adult electroclinical syndrome that is characterized by brief, involuntary twitching of a muscle or a group of muscles (myoclonus) early in the morning with onset between 12 and 18 years.

Genes annotated directly (7):
- BRD2 (bromodomain containing 2): IAGP PMID:12830434
- CACNB4 (calcium voltage-gated channel auxiliary subunit beta 4): EXP from CTD PMID:10762541; IAGP from ClinVar
- CAPRIN1 (cell cycle associated protein 1): IAGP from ClinVar PMID:25741868
- EFHC1 (EF-hand domain containing 1): EXP from CTD; IAGP from ClinVar; IAGP from ClinVar PMID:16839746; 7 more | susceptibility, IAGP from OMIM
- GABRA1 (gamma-aminobutyric acid type A receptor subunit alpha1): EXP from CTD; IAGP from ClinVar; IAGP from ClinVar PMID:28492532
- JRK (Jrk helix-turn-helix protein): EXP from CTD PMID:11463517
- PRKD1 (protein kinase D1): ISS from MouseDO

Further genes annotated to more specific terms (4):
SCN3A CILK1 CLCN2 CHRNA7

Identifier: DOID:4890
Synonyms: Adolescent Myoclonic Epilepsies; Adolescent Myoclonic Epilepsy; EJM; impulsive petit mal; Impulsive Petit Mal Epilepsy; Janz Impulsive Petit Mal
Parent terms: is a adolescence-adult electroclinical syndrome; is a Myoclonic Epilepsies
Child terms with annotated genes: juvenile myoclonic epilepsy 10 (1); Idiopathic Generalized Epilepsy 11 (1); Idiopathic Generalized Epilepsy 13 (1); Idiopathic Generalized Epilepsy 7 (3)
